Lung_Mikkonen10_59genes
Homo sapiens, GeneSigDB

Table S8b: Enrichment of gene ontology (GO) categories for down-regulated genes in A549 cells upon Dex treatment for 24 h. The GO categories are shown for transcripts that were differentially expressed (fold-change >3.0  t-test p value <0.05).

Tissue: Lung
Study organism: Human
Platform: Agilent_HumanGenome
Source paper: PMID 20035825, TableS8b1

Genes (41):
- FANCB (FA complementation group B)
- EML4 (EMAP like 4)
- CCNF (cyclin F)
- VIL1 (villin 1)
- EREG (epiregulin)
- CENPA (centromere protein A)
- GTSE1 (G2 and S-phase expressed 1)
- MAD2L1 (mitotic arrest deficient 2 like 1)
- H2AX (H2A.X variant histone)
- FANCD2 (FA complementation group D2)
- MCM7 (minichromosome maintenance complex component 7)
- UBE2C (ubiquitin conjugating enzyme E2 C)
- NDC80 (NDC80 kinetochore complex component)
- RFC3 (replication factor C subunit 3)
- CDT1 (chromatin licensing and DNA replication factor 1)
- NEIL3 (nei like DNA glycosylase 3)
- HASPIN (histone H3 associated protein kinase)
- TP53I11 (tumor protein p53 inducible protein 11)
- CDC45 (cell division cycle 45)
- IL11 (interleukin 11)
- CDC6 (cell division cycle 6)
- PKMYT1 (protein kinase, membrane associated tyrosine/threonine 1)
- TERT (telomerase reverse transcriptase)
- TBXAS1 (thromboxane A synthase 1)
- CYP4F11 (cytochrome P450 family 4 subfamily F member 11)
- CDC25A (cell division cycle 25A)
- KIF24 (kinesin family member 24)
- BUB1B (BUB1 mitotic checkpoint serine/threonine kinase B)
- POLE (DNA polymerase epsilon, catalytic subunit)
- DIAPH3 (diaphanous related formin 3)
- NEFH (neurofilament heavy chain)
- CXCL3 (C-X-C motif chemokine ligand 3)
- RECQL4 (RecQ like helicase 4)
- SOX2 (SRY-box transcription factor 2)
- ASPM (assembly factor for spindle microtubules)
- TUBB4B (tubulin beta 4B class IVb)
- POLQ (DNA polymerase theta)
- TMSB15A (thymosin beta 15A)
- RIF1 (replication timing regulatory factor 1)
- AURKB (aurora kinase B)
- SOX21 (SRY-box transcription factor 21)
